# decreased neuron apoptosis

Organism: Rattus norvegicus
Source: Rat Genome Database, Mammalian Phenotype annotations

decrease in the number of neurons undergoing programmed cell death

Genes whose perturbation gives this phenotype (1):
- Ednrb (endothelin receptor type B): PMID:18683040

Further genes annotated to more specific terms (1):
Snca

Identifier: MP:0003204
Synonyms: decreased neuronal apoptosis; reduced neuronal apoptosis
Parent terms: is a abnormal neuron apoptosis; is a decreased apoptosis
Child terms with annotated genes: decreased susceptibility to neuronal excitotoxicity (1)
